Set: Childhood-Onset Schizophrenia
Species: Homo sapiens
Database: Enrichr library Rare Diseases AutoRIF ARCHS4 Predictions
Set type: genes associated with a disease
Resource: https://amp.pharm.mssm.edu/geneshot/

Genes (200):
STX1A GABRA1 MAPRE3 FAIM2 TMEM59L TOLLIP RAPGEF4 OLFM1 SLC17A7 RP5-1187M17.10 ATP6V0A1 VSNL1 SCN2A SYP RUNDC3A TUBB4A ATP9A DLG4 NDRG2 FAM131B PPP2R2C SULT4A1 IQSEC3 SCN2B CA11
MAPK8IP2 SLC25A23 KCNS1 SCN1B TMEM151B GABBR1 DDN CDK5R2 KCNJ4 CLCN4 PACSIN1 KCNT1 SNCB RAB6B ADGRB2 NGEF RAB3A MAPT CHRM1 CCK PRRT2 AK5 ANK2 TPPP DIRAS1
PCDHGC5 SYNGR1 SLC1A2 SLC6A17 PRKCE MCF2L PHYHIP ABR UNC13A CAMK2N1 KIF5A HPCAL4 SLC6A1 PHF24 UNC5A WBP2 MAP3K10 CHN1 CLSTN3 NPTXR PLEKHB1 NCDN RAP1GAP ADCY1 CTIF
FAM163B TSPAN7 ZNF365 RPH3A FBXL16 ATP1A3 TOM1L2 SLC12A5 MAP1A DLGAP1 CPNE6 KIF1B SEPTIN5 THRA SLC8A2 KCNA2 HPCA SV2B SYN1 CAMKK2 SEPTIN4 LGI3 NDFIP1 SCAMP5 PIP5K1C
ATP2B3 ABCA2 APLP1 SNPH DNAJC6 KCNC1 AGAP2 CAMK2A KIF1A GRIN1 PKD1 TMOD2 CHD5 LMTK3 SPTBN4 KCNJ9 CAMTA2 CPLX1 NYAP1 GNAO1 NFASC ADAM11 STMN3 SPTAN1 APBB1
CLIP3 YWHAH DOCK3 LYNX1 KIF3C MTURN TEF APBA1 ATP2B2 PAQR6 BSN JPH3 CALM1 CEND1 YWHAG PSD SYN2 PNMA8B MAPK8IP1 RIMS3 PEX5L SEPTIN3 NAPB GPRC5B ASPNAT
SLC6A7 SYT7 GABRD DNAJB2 PDZD4 NCS1 KIAA0513 KCNH3 FAM168A STX1B SRCIN1 SYT1 PPFIA4 SYT11 SLC22A17 DNM1 IDS CASKIN1 ATP1A2 ARNT2 GALNT17 SV2A DLGAP3 RASGRF1 GDI1
CADM3 RBFOX1 PRKAR1B NRGN DIRAS2 EPB41L1 CPLX2 NRXN2 ARHGEF4 CALM3 PPFIA3 VAMP2 HCN2 KNDC1 B3GAT1 SNAP91 KCNQ2 STXBP1 CABP1 BRSK1 CAMK2B NDRG4 GAS7 PREPL SNAP25
